rhombomere 5 structural organization
Gallus gallus, Gene Ontology annotations

The process that contributes to creating the structural organization of rhombomere 5. This process pertains to the physical shaping of a rudimentary structure. Rhombomeres are transverse segments of the developing rhombencephalon. Rhombomeres are lineage restricted, express different genes from one another, and adopt different developmental fates. Rhombomeres are numbered in an anterior to posterior order.

Identifier: GO:0021665
Synonyms: rhombomere 5 structural organisation
Parent terms: is a rhombomere structural organization; part of rhombomere 5 morphogenesis
Aspect: biological process
Evidence codes: IEA electronic annotation

Genes annotated directly (1):
- LOC101748577 (uncharacterized LOC101748577): involved in, IEA
